Vitamin K Deficiency
Homo sapiens, Enrichr library DisGeNET

Set type: genes associated with a disease
Resource: https://www.disgenet.org

Genes (15):
PRH1, F7, TJP2, LMAN1, MGP, MCFD2, F11, ARSL, PRH2, PROS1, F8, BAAT, VKORC1, EPHX1, F2
